Structure: SM3L.p
Species: Caenorhabditis elegans
Database: WormBase anatomy annotations
Description: post-embryonic cell of pedigree SM3L.p
Identifier: WBbt:0007343
Parent terms: is a post-embryonic cell

Genes expressed here (1):
- dig-1 (Mesocentin): WBPaper00028377
